Organism: Homo sapiens
Source: ChEA3 tissue library, pancreas
Content: genes co-expressed with the factor in samples of this tissue

Co-expressed genes (300):
GCC1 NUP58 MSANTD4 EXOC8 FEM1B ZNF304 ECPAS USP38 MIER3 RAB3GAP1 CAPN7 ATP6V1A CHUK COPB1 RRM2B CANX SYT4 AP1AR TRIM23 SUCO RANBP6 CCNT1 UBR3 ZNF24 AZIN1
NAA30 POLR2B SLC25A46 WDR47 ZNF263 TMED7 MTMR6 ZNF697 SMCR8 ZZZ3 ZBTB41 FAM169A CAND1 FBXW11 TOMM70 EAF1 CLTC LYSMD3 TRAPPC8 FAM171B MARCHF7 EML5 UBE3C ZBTB6 ARFGEF2
PJA2 PLEKHB2 STXBP5 TNPO1 PPP1R15B ARCN1 RANBP2 SOCS5 ZFYVE9 DIP2B MAPRE1 TNKS2 KLHDC10 BAG5 DYRK3 SOCS4 ATF2 SERINC1 UBQLN1 DCLRE1A GPR180 PRKAR1A HCFC2 NCKAP1 SLC39A9
EIF4B EIF2AK3 COG3 YTHDF3 PAFAH1B1 SMAD4 GTF3C4 KLHL2 ARL8B RAD23B VPS54 ZNF468 PPP1CB ATP6V1B2 SLC71A1 LNPK KLHL15 FAN1 FNDC3A AFTPH ZNF770 ZNF654 TRIM37 THAP9 RNF6
AEN BTBD3 FYTTD1 G3BP2 ANKRD13C SMIM13 NR3C1 EXOC2 CEBPG LEMD3 POLR2M CSDE1 TWF1 LIN7C CASD1 SNX13 ZRANB1 ABCB1 GPRASP2 SLC30A9 TBC1D9 FBXO30 PPP4R2 PAM SEC22B
RLIM HAPSTR1 TSPYL5 TARS1 OTUD3 EFL1 IPMK LMBRD2 LIG4 CHRNB2 BTBD1 DMXL1 GPR158 PRDM4 ZDHHC17 RAB30 SPOPL HSPA13 DYRK1A CSNK1A1 SLC9D1 SMU1 PTPN11 SCAMP1 PCDHAC2
ZNF132 ZHX1 SCRN1 MFAP3 XPO4 NPTN HNRNPC STT3B SDE2 SPTY2D1 VIRMA SARS1 NAP1L3 MATR3 SELENOI ASCC3 ENPP4 HSPA9 EDEM1 MIB1 MID2 GFPT1 DNAJC14 SLC9A6 RPRD1A
ACTR8 ZFR SEC23B ITCH SGPP1 NECAP1 DCTN4 TAF13 YRDC XKR7 LRP11 SKIC3 SS18 FAM91A1 ZNF510 FAM135A IFT70A ZBTB10 IBTK PANK3 TMEM263 ATP10D EXOC5 LPGAT1 RRAGD
NAP1L2 CDS2 SLC39A6 GPRASP3 GOPC MIS12 BZW1 NUDT12 TMX2P1 ZFP91 HIPK3 CPEB4 DNAJC3 API5 SLC25A32 SMG8 ZBTB33 CNTN1 ZNF317 DNAJC6 ATP13A3 PTEN ZNF322 MED23 ELP1
GDAP1 BMI1 MTMR3 RTL6 SPIRE1 ARPP19 PPP2CB UHMK1 TMEM170B SPART RADX PLEKHF2 BLTP3B SRP54 MANEA XRCC6 TMEM167A TMEM132D DHX15 IL6ST EPB41L5 FNIP1 SNX25 TXNDC5 ZDHHC2
UBR1 TRUB1 GOLM2 KLHL12 ZNF420 ZMYND11 SLC22A15 HECTD2 LMAN1 PDZD8 CMTR2 SEL1L PIKFYVE DNAJB14 CLCN3 TM9SF2 EDEM3 RAB3GAP2 ATP6V1C1 RRN3 ZC3H12C THUMPD3 COPB2 ATAD1 UBL3
YME1L1 ASNSD1 BPNT2 FAM47E-STBD1 STAM2 MAP3K4 CHM SPAST PNMA2 AFF4 CEBPZ FAM199X STXBP5L TM9SF3 SYT11 TBC1D23 TBK1 MAP3K2 PPP4R3B CDV3 SLC7A2 SOCS7 CPNE3 CDC50A DHX40

Transcription factor: GZF1 (GDNF inducible zinc finger protein 1)
